# OC316

Organism: Homo sapiens
Source: Harmonizome dataset CCLE Cell Line Gene Expression Profiles
Set type: cell line
Association: gene-cell line associations by differential expression of gene across cell lines
Measurement: gene expression by microarray

disease: adenocarcinoma, low differentiated; G3 FIGO stage IV (pleural metastasis) (Cell Line Ontology, CLO_0008233)

High expression (92):
VCF2, DCAF12L2, LYPD6B, WDR25, DSCAML1, DEFB123, ANKRD2, M1AP, LRRN4, PRR5, INTS4P1, ZC3HAV1L, TAFA4, TMEM50A, RPAP2, HOXA5, LOC100506691, SHB, ZNF326, KCNRG, NUDT10, STYXL1, DCAF12L1, DCDC2, DNAJC30,
LY6G5C, GAL3ST1, TAF13, WDFY3-AS2, SEC14L4, SUGT1, LGALS8-AS1, LOC257396, GPALPP1, CTNNAL1, VSTM1, MTFP1, AKAP14, KDM4D, PPME1, LOC100268168, GLMN, OR2L13, LOC100506082, MYRF, HOXA2, NDUFB10, DMC1, HMMR, DAGLA,
ERVMER34-1, ZNHIT6, HDX, KCNIP3, KRTDAP, OR7D2, DEMA1, TRAV8-3, RLN2, LOC100506498, KIRREL1, PNPLA4, DHFR2, BEGAIN, PEX14, FAM66C, DARS2, RBKS, ADGRE1, NDUFV3, BUD23, JPT2, CCNB3, SETD9, BEX5,
TTC27, PXT1, NAP1L2, DEPDC1, RBM11, ARMCX2, ZSCAN32, GART, SPAG11B, DLEU1, IDH1-AS1, TBL2, LOC388780, MSH4, TRNP1, TMSB15B, PEX3

Low expression (100):
BFAR, DPP8, SP1, KIR2DL1, SPAG9, CFAP107, PDS5B, FLJ35816, KCNH5, RGS7BP, PAK6-AS1, MOG, FAM20B, LOC151121, GABRR2, METTL14, IL36G, LIN54, LOC100507194, PER2, CHP2, GAS8-AS1, CRYBB1, TIE1, COL11A1,
ABCF1, GOLGA3, SCGB2A1, OPRL1, SEC31A, IL3, SMAP1, SGCA, PPTC7, PCGF3, MPZ, SLCO1B1, TECRL, RIOK3, CPT1A, ACAP3, SLC26A9, ASB15, VAPA, SYT12, S100Z, B2M, LOC401176, EML4, UCMA,
NME8, EPPIN, CCT7, CASP16P, NIPAL4, CA4, KLHL6, TMEM101, SPATA31E1, HLA-DQA1, ZNF257, DLL1, F9, SBNO1, STK24, ANKRD18A, MXD1, MYH15, CYP11A1, SUSD6, FKSG29, CCK, CFHR2, LTN1, FOXE3,
RRN3P2, SMCO1, SLC38A2, SACK1F, INO80D, TENT5C, DACT1, MAGEC2, SRMS, PLPP7, CNTNAP4, PIAS1, CLOCK, SLC51B, CYP2C19, BLTP3A, RPL13P5, DSG3, OAS2, LOC100506526, BLID, UAP1L1, ZNF385C, ZNF148, IL17F
